GO term: glutathione dehydrogenase (ascorbate) activity
Species: Arabidopsis thaliana
Database: Gene Ontology annotations
Description: Catalysis of the reaction: dehydroascorbate + 2 glutathione = L-ascorbate + glutathione disulfide.
Identifier: GO:0045174
Synonyms: dehydroascorbate reductase activity
Parent terms: is a glutathione disulfide oxidoreductase activity; is a antioxidant activity; is a oxidoreductase activity, acting on a sulfur group of donors, quinone or similar compound as acceptor
Aspect: molecular function
Evidence codes: IBA biological aspect of ancestor; IDA direct assay; IEA electronic annotation; IMP mutant phenotype

Genes annotated directly (5):
- AT1G19550 (Glutathione S-transferase family protein): enables, IEA; IBA
- AT5G36270 (miscRNA): enables, IEA; IBA
- DHAR1 (dehydroascorbate reductase): enables, IDA PMID:12077129; IMP PMID:28381499; IEA; IBA
- DHAR2 (dehydroascorbate reductase 2): enables, IDA PMID:12077129; IMP PMID:28381499; IEA; IBA
- DHAR3 (dehydroascorbate reductase 1): enables, IDA PMID:12077129; IMP PMID:28381499; IEA; IBA
